Relations of Homo sapiens HSH2D in curated interaction databases, through Pathway Commons

HSH2D interacts with AR (IntAct/BioGRID) [PMID 24728074]; CNMD (IntAct/BioGRID) [PMID 25814554]; CRK (IntAct/BioGRID) [PMID 25814554]; EGFR (BioGRID) [PMID 22973453]; ERBB2 (BioGRID) [PMID 22973453]; ERBB3 (BioGRID) [PMID 22973453]; ERBB4 (BioGRID) [PMID 22973453]; FES (BioGRID/HPRD) [PMID 11700021]; GAB1 (IntAct/BioGRID) [PMID 24728074]; KIT (IntAct/BioGRID) [PMID 24728074]; LDHAL6B (IntAct/BioGRID) [PMID 25814554]; MET (IntAct/BioGRID) [PMID 24728074]; MKX (IntAct/BioGRID) [PMID 30833792]; MPP3 (IntAct/BioGRID) [PMID 21988832]; NSA2 (IntAct/BioGRID) [PMID 30833792]; OLIG1 (IntAct/BioGRID) [PMID 25814554]; PIK3R3 (IntAct/BioGRID) [PMID 25814554]; PINK1 (IntAct/BioGRID) [PMID 25814554]; PLPP6 (BioGRID) [PMID 25814554]; RBP7 (IntAct/BioGRID) [PMID 25814554]; TNK2 (IntAct/BioGRID/HPRD) [PMID 11700021, 25814554]; TSC1 (IntAct/BioGRID) [PMID 25814554]; TSG101 (IntAct/BioGRID) [PMID 32296183].